artery
Homo sapiens, miEAA, TissueAtlas mature

microRNAs (869):
hsa-let-7a-5p, hsa-let-7b-3p, hsa-let-7b-5p, hsa-let-7c-5p, hsa-let-7d-3p, hsa-let-7d-5p, hsa-let-7e-3p, hsa-let-7e-5p, hsa-let-7f-1-3p, hsa-let-7f-2-3p, hsa-let-7f-5p, hsa-let-7g-5p, hsa-let-7i-5p, hsa-miR-1-3p, hsa-miR-100-5p, hsa-miR-101-3p, hsa-miR-101-5p, hsa-miR-103a-3p, hsa-miR-106b-5p, hsa-miR-107, hsa-miR-10a-5p, hsa-miR-10b-3p, hsa-miR-10b-5p, hsa-miR-1180-3p, hsa-miR-1181,
hsa-miR-1182, hsa-miR-1183, hsa-miR-1185-1-3p, hsa-miR-1185-2-3p, hsa-miR-1202, hsa-miR-1207-5p, hsa-miR-1208, hsa-miR-122-5p, hsa-miR-1224-5p, hsa-miR-1225-5p, hsa-miR-1226-5p, hsa-miR-1227-3p, hsa-miR-1227-5p, hsa-miR-1228-3p, hsa-miR-1228-5p, hsa-miR-1229-3p, hsa-miR-1229-5p, hsa-miR-122b-3p, hsa-miR-1233-5p, hsa-miR-1234-3p, hsa-miR-1236-5p, hsa-miR-1237-3p, hsa-miR-1237-5p, hsa-miR-1238-3p, hsa-miR-1238-5p,
hsa-miR-124-3p, hsa-miR-1246, hsa-miR-1247-3p, hsa-miR-1249-3p, hsa-miR-1250-5p, hsa-miR-1258, hsa-miR-125a-3p, hsa-miR-125a-5p, hsa-miR-125b-1-3p, hsa-miR-125b-2-3p, hsa-miR-125b-5p, hsa-miR-126-3p, hsa-miR-126-5p, hsa-miR-1260a, hsa-miR-1260b, hsa-miR-1267, hsa-miR-1268a, hsa-miR-1268b, hsa-miR-127-3p, hsa-miR-127-5p, hsa-miR-1273c, hsa-miR-1275, hsa-miR-1276, hsa-miR-128-3p, hsa-miR-1281,
hsa-miR-1285-3p, hsa-miR-1285-5p, hsa-miR-1288-3p, hsa-miR-129-1-3p, hsa-miR-129-2-3p, hsa-miR-129-5p, hsa-miR-1290, hsa-miR-1295a, hsa-miR-1295b-3p, hsa-miR-1299, hsa-miR-1303, hsa-miR-1304-3p, hsa-miR-1305, hsa-miR-1306-3p, hsa-miR-1307-3p, hsa-miR-1307-5p, hsa-miR-130a-3p, hsa-miR-130b-3p, hsa-miR-132-3p, hsa-miR-1321, hsa-miR-1323, hsa-miR-133a-3p, hsa-miR-133b, hsa-miR-134-5p, hsa-miR-135a-3p,
hsa-miR-135a-5p, hsa-miR-135b-5p, hsa-miR-136-5p, hsa-miR-139-3p, hsa-miR-139-5p, hsa-miR-140-3p, hsa-miR-140-5p, hsa-miR-141-3p, hsa-miR-142-3p, hsa-miR-142-5p, hsa-miR-143-3p, hsa-miR-143-5p, hsa-miR-144-3p, hsa-miR-144-5p, hsa-miR-145-3p, hsa-miR-145-5p, hsa-miR-1469, hsa-miR-146a-5p, hsa-miR-146b-5p, hsa-miR-1470, hsa-miR-1471, hsa-miR-148a-3p, hsa-miR-148b-3p, hsa-miR-149-3p, hsa-miR-149-5p,
hsa-miR-150-3p, hsa-miR-150-5p, hsa-miR-151a-3p, hsa-miR-151a-5p, hsa-miR-151b, hsa-miR-152-3p, hsa-miR-1539, hsa-miR-154-5p, hsa-miR-155-5p, hsa-miR-1587, hsa-miR-15a-5p, hsa-miR-15b-5p, hsa-miR-16-2-3p, hsa-miR-16-5p, hsa-miR-17-3p, hsa-miR-17-5p, hsa-miR-181a-5p, hsa-miR-181b-5p, hsa-miR-181c-3p, hsa-miR-181c-5p, hsa-miR-181d-5p, hsa-miR-1825, hsa-miR-183-3p, hsa-miR-184, hsa-miR-185-5p,
hsa-miR-186-3p, hsa-miR-186-5p, hsa-miR-187-5p, hsa-miR-188-5p, hsa-miR-18b-3p, hsa-miR-1909-5p, hsa-miR-191-3p, hsa-miR-1910-5p, hsa-miR-1914-3p, hsa-miR-1915-3p, hsa-miR-1915-5p, hsa-miR-192-5p, hsa-miR-193a-3p, hsa-miR-193a-5p, hsa-miR-193b-3p, hsa-miR-193b-5p, hsa-miR-194-3p, hsa-miR-194-5p, hsa-miR-195-3p, hsa-miR-195-5p, hsa-miR-196a-5p, hsa-miR-196b-5p, hsa-miR-197-3p, hsa-miR-197-5p, hsa-miR-1972,
hsa-miR-1973, hsa-miR-1976, hsa-miR-198, hsa-miR-199a-3p, hsa-miR-199a-5p, hsa-miR-199b-5p, hsa-miR-19a-3p, hsa-miR-19b-3p, hsa-miR-200a-5p, hsa-miR-200b-5p, hsa-miR-202-3p, hsa-miR-204-5p, hsa-miR-205-3p, hsa-miR-206, hsa-miR-20a-5p, hsa-miR-20b-5p, hsa-miR-21-3p, hsa-miR-21-5p, hsa-miR-210-3p, hsa-miR-211-3p, hsa-miR-211-5p, hsa-miR-2116-3p, hsa-miR-212-3p, hsa-miR-214-3p, hsa-miR-214-5p,
hsa-miR-215-5p, hsa-miR-216a-5p, hsa-miR-218-5p, hsa-miR-219a-5p, hsa-miR-22-3p, hsa-miR-221-3p, hsa-miR-222-3p, hsa-miR-223-3p, hsa-miR-224-5p, hsa-miR-2276-3p, hsa-miR-2277-3p, hsa-miR-2278, hsa-miR-2392, hsa-miR-23a-3p, hsa-miR-23a-5p, hsa-miR-23b-3p, hsa-miR-23c, hsa-miR-24-3p, hsa-miR-2467-3p, hsa-miR-25-3p, hsa-miR-26a-5p, hsa-miR-26b-5p, hsa-miR-27a-3p, hsa-miR-27b-3p, hsa-miR-28-3p,
hsa-miR-28-5p, hsa-miR-2861, hsa-miR-296-5p, hsa-miR-29a-3p, hsa-miR-29a-5p, hsa-miR-29b-1-5p, hsa-miR-29b-3p, hsa-miR-29c-3p, hsa-miR-29c-5p, hsa-miR-301a-3p, hsa-miR-3064-5p, hsa-miR-30a-3p, hsa-miR-30a-5p, hsa-miR-30b-3p, hsa-miR-30b-5p, hsa-miR-30c-1-3p, hsa-miR-30c-2-3p, hsa-miR-30c-5p, hsa-miR-30d-5p, hsa-miR-30e-3p, hsa-miR-30e-5p, hsa-miR-3121-3p, hsa-miR-3121-5p, hsa-miR-3122, hsa-miR-3124-5p,
hsa-miR-3125, hsa-miR-3127-5p, hsa-miR-3130-3p, hsa-miR-3131, hsa-miR-3132, hsa-miR-3135b, hsa-miR-3137, hsa-miR-3138, hsa-miR-3141, hsa-miR-3147, hsa-miR-3148, hsa-miR-3149, hsa-miR-3150b-5p, hsa-miR-3154, hsa-miR-3155b, hsa-miR-3156-5p, hsa-miR-3158-5p, hsa-miR-3161, hsa-miR-3162-3p, hsa-miR-3162-5p, hsa-miR-3163, hsa-miR-3164, hsa-miR-3173-3p, hsa-miR-3173-5p, hsa-miR-3174,
hsa-miR-3176, hsa-miR-3177-3p, hsa-miR-3177-5p, hsa-miR-3180, hsa-miR-3180-3p, hsa-miR-3180-5p, hsa-miR-3184-3p, hsa-miR-3185, hsa-miR-3186-3p, hsa-miR-3187-3p, hsa-miR-3187-5p, hsa-miR-3188, hsa-miR-3189-3p, hsa-miR-3189-5p, hsa-miR-3190-3p, hsa-miR-3190-5p, hsa-miR-3193, hsa-miR-3194-5p, hsa-miR-3195, hsa-miR-3196, hsa-miR-3197, hsa-miR-3198, hsa-miR-32-3p, hsa-miR-3202, hsa-miR-320a-3p,
hsa-miR-320b, hsa-miR-320c, hsa-miR-320d, hsa-miR-320e, hsa-miR-324-3p, hsa-miR-324-5p, hsa-miR-328-3p, hsa-miR-331-3p, hsa-miR-335-3p, hsa-miR-335-5p, hsa-miR-337-3p, hsa-miR-338-3p, hsa-miR-338-5p, hsa-miR-33b-3p, hsa-miR-340-5p, hsa-miR-342-3p, hsa-miR-345-3p, hsa-miR-345-5p, hsa-miR-34a-5p, hsa-miR-34b-5p, hsa-miR-3605-5p, hsa-miR-3606-3p, hsa-miR-361-3p, hsa-miR-361-5p, hsa-miR-3610,
hsa-miR-3613-5p, hsa-miR-3614-5p, hsa-miR-3616-3p, hsa-miR-3617-3p, hsa-miR-3617-5p, hsa-miR-362-3p, hsa-miR-3620-3p, hsa-miR-3620-5p, hsa-miR-3621, hsa-miR-3622a-5p, hsa-miR-3622b-5p, hsa-miR-363-3p, hsa-miR-3646, hsa-miR-3648, hsa-miR-3651, hsa-miR-3652, hsa-miR-3654, hsa-miR-3659, hsa-miR-365a-3p, hsa-miR-365a-5p, hsa-miR-365b-5p, hsa-miR-3660, hsa-miR-3663-3p, hsa-miR-3663-5p, hsa-miR-3665,
hsa-miR-3667-5p, hsa-miR-3675-3p, hsa-miR-3679-3p, hsa-miR-3679-5p, hsa-miR-3680-3p, hsa-miR-3682-3p, hsa-miR-3689a-5p, hsa-miR-3689f, hsa-miR-3692-5p, hsa-miR-370-3p, hsa-miR-3713, hsa-miR-3714, hsa-miR-371a-5p, hsa-miR-371b-5p, hsa-miR-373-3p, hsa-miR-373-5p, hsa-miR-374a-5p, hsa-miR-374b-5p, hsa-miR-376a-3p, hsa-miR-376c-3p, hsa-miR-377-3p, hsa-miR-378a-3p, hsa-miR-378b, hsa-miR-378c, hsa-miR-378d,
hsa-miR-378e, hsa-miR-378f, hsa-miR-378g, hsa-miR-378i, hsa-miR-378j, hsa-miR-381-3p, hsa-miR-382-5p, hsa-miR-3907, hsa-miR-3911, hsa-miR-3915, hsa-miR-3917, hsa-miR-3923, hsa-miR-3925-5p, hsa-miR-3926, hsa-miR-3934-3p, hsa-miR-3934-5p, hsa-miR-3935, hsa-miR-3937, hsa-miR-3938, hsa-miR-3940-3p, hsa-miR-3940-5p, hsa-miR-3944-5p, hsa-miR-3945, hsa-miR-3960, hsa-miR-3976,
hsa-miR-409-3p, hsa-miR-421, hsa-miR-422a, hsa-miR-423-3p, hsa-miR-423-5p, hsa-miR-424-3p, hsa-miR-424-5p, hsa-miR-425-3p, hsa-miR-425-5p, hsa-miR-4251, hsa-miR-4253, hsa-miR-4257, hsa-miR-4259, hsa-miR-4260, hsa-miR-4261, hsa-miR-4265, hsa-miR-4267, hsa-miR-4269, hsa-miR-4270, hsa-miR-4271, hsa-miR-4274, hsa-miR-4280, hsa-miR-4281, hsa-miR-4282, hsa-miR-4284,
hsa-miR-4286, hsa-miR-4290, hsa-miR-4291, hsa-miR-4294, hsa-miR-4298, hsa-miR-4299, hsa-miR-4300, hsa-miR-4303, hsa-miR-4304, hsa-miR-4306, hsa-miR-4307, hsa-miR-4310, hsa-miR-4311, hsa-miR-4312, hsa-miR-4313, hsa-miR-4314, hsa-miR-4315, hsa-miR-4317, hsa-miR-432-5p, hsa-miR-4322, hsa-miR-4323, hsa-miR-4324, hsa-miR-4327, hsa-miR-4328, hsa-miR-4421,
hsa-miR-4422, hsa-miR-4428, hsa-miR-4429, hsa-miR-4430, hsa-miR-4433a-3p, hsa-miR-4433a-5p, hsa-miR-4436b-3p, hsa-miR-4436b-5p, hsa-miR-4440, hsa-miR-4441, hsa-miR-4442, hsa-miR-4443, hsa-miR-4444, hsa-miR-4446-3p, hsa-miR-4447, hsa-miR-4449, hsa-miR-4450, hsa-miR-4451, hsa-miR-4455, hsa-miR-4456, hsa-miR-4458, hsa-miR-4462, hsa-miR-4463, hsa-miR-4465, hsa-miR-4466,
hsa-miR-4468, hsa-miR-4470, hsa-miR-4472, hsa-miR-4476, hsa-miR-4478, hsa-miR-4481, hsa-miR-4482-3p, hsa-miR-4483, hsa-miR-4484, hsa-miR-4485-3p, hsa-miR-4486, hsa-miR-4487, hsa-miR-4488, hsa-miR-4489, hsa-miR-4492, hsa-miR-4493, hsa-miR-4494, hsa-miR-4496, hsa-miR-4497, hsa-miR-4499, hsa-miR-449b-3p, hsa-miR-449c-3p, hsa-miR-4502, hsa-miR-4505, hsa-miR-4506,
hsa-miR-4507, hsa-miR-4508, hsa-miR-4513, hsa-miR-4514, hsa-miR-4515, hsa-miR-4516, hsa-miR-4519, hsa-miR-451a, hsa-miR-452-5p, hsa-miR-4522, hsa-miR-4526, hsa-miR-4530, hsa-miR-4531, hsa-miR-4534, hsa-miR-4535, hsa-miR-4538, hsa-miR-4539, hsa-miR-454-3p, hsa-miR-454-5p, hsa-miR-455-5p, hsa-miR-4632-5p, hsa-miR-4633-5p, hsa-miR-4634, hsa-miR-4636, hsa-miR-4638-5p,
hsa-miR-4640-3p, hsa-miR-4640-5p, hsa-miR-4642, hsa-miR-4644, hsa-miR-4646-3p, hsa-miR-4646-5p, hsa-miR-4647, hsa-miR-4648, hsa-miR-4649-3p, hsa-miR-4651, hsa-miR-4652-3p, hsa-miR-4653-3p, hsa-miR-4654, hsa-miR-4655-3p, hsa-miR-4655-5p, hsa-miR-4656, hsa-miR-4657, hsa-miR-4658, hsa-miR-4659a-3p, hsa-miR-4660, hsa-miR-4664-3p, hsa-miR-4665-3p, hsa-miR-4665-5p, hsa-miR-4666b, hsa-miR-4667-3p,
hsa-miR-4667-5p, hsa-miR-4668-5p, hsa-miR-4669, hsa-miR-4672, hsa-miR-4673, hsa-miR-4674, hsa-miR-4682, hsa-miR-4685-5p, hsa-miR-4687-3p, hsa-miR-4688, hsa-miR-4689, hsa-miR-4690-5p, hsa-miR-4694-5p, hsa-miR-4695-5p, hsa-miR-4697-3p, hsa-miR-4697-5p, hsa-miR-4698, hsa-miR-4700-3p, hsa-miR-4701-3p, hsa-miR-4701-5p, hsa-miR-4706, hsa-miR-4707-3p, hsa-miR-4707-5p, hsa-miR-4710, hsa-miR-4713-3p,
hsa-miR-4714-5p, hsa-miR-4716-3p, hsa-miR-4716-5p, hsa-miR-4717-3p, hsa-miR-4721, hsa-miR-4725-3p, hsa-miR-4725-5p, hsa-miR-4726-5p, hsa-miR-4727-3p, hsa-miR-4728-3p, hsa-miR-4728-5p, hsa-miR-4730, hsa-miR-4731-3p, hsa-miR-4732-5p, hsa-miR-4733-5p, hsa-miR-4734, hsa-miR-4737, hsa-miR-4738-3p, hsa-miR-4739, hsa-miR-4740-3p, hsa-miR-4740-5p, hsa-miR-4741, hsa-miR-4743-5p, hsa-miR-4745-5p, hsa-miR-4746-3p,
hsa-miR-4746-5p, hsa-miR-4748, hsa-miR-4749-3p, hsa-miR-4749-5p, hsa-miR-4750-5p, hsa-miR-4753-5p, hsa-miR-4755-3p, hsa-miR-4758-3p, hsa-miR-4758-5p, hsa-miR-4763-3p, hsa-miR-4767, hsa-miR-4768-3p, hsa-miR-4769-3p, hsa-miR-4769-5p, hsa-miR-4770, hsa-miR-4773, hsa-miR-4776-5p, hsa-miR-4778-5p, hsa-miR-4783-3p, hsa-miR-4784, hsa-miR-4785, hsa-miR-4786-3p, hsa-miR-4787-3p, hsa-miR-4787-5p, hsa-miR-4788,
hsa-miR-4793-3p, hsa-miR-4793-5p, hsa-miR-4800-5p, hsa-miR-483-3p, hsa-miR-483-5p, hsa-miR-484, hsa-miR-485-3p, hsa-miR-486-5p, hsa-miR-490-3p, hsa-miR-490-5p, hsa-miR-492, hsa-miR-493-3p, hsa-miR-494-3p, hsa-miR-495-3p, hsa-miR-497-5p, hsa-miR-498-5p, hsa-miR-499a-5p, hsa-miR-5001-5p, hsa-miR-5003-3p, hsa-miR-5003-5p, hsa-miR-5006-5p, hsa-miR-5008-3p, hsa-miR-5008-5p, hsa-miR-500a-3p, hsa-miR-500a-5p,
hsa-miR-500b-5p, hsa-miR-501-3p, hsa-miR-501-5p, hsa-miR-5010-3p, hsa-miR-5010-5p, hsa-miR-502-3p, hsa-miR-502-5p, hsa-miR-505-3p, hsa-miR-508-5p, hsa-miR-5088-5p, hsa-miR-5090, hsa-miR-5093, hsa-miR-5100, hsa-miR-512-3p, hsa-miR-513a-3p, hsa-miR-513a-5p, hsa-miR-513b-5p, hsa-miR-513c-5p, hsa-miR-514b-3p, hsa-miR-514b-5p, hsa-miR-515-3p, hsa-miR-516a-5p, hsa-miR-516b-5p, hsa-miR-517-5p, hsa-miR-5187-5p,
hsa-miR-5189-5p, hsa-miR-518a-5p, hsa-miR-518c-5p, hsa-miR-518e-5p, hsa-miR-5190, hsa-miR-5194, hsa-miR-5195-3p, hsa-miR-5195-5p, hsa-miR-5196-5p, hsa-miR-519d-3p, hsa-miR-519e-3p, hsa-miR-519e-5p, hsa-miR-520a-3p, hsa-miR-520b-3p, hsa-miR-520c-3p, hsa-miR-520d-3p, hsa-miR-520e-3p, hsa-miR-520g-3p, hsa-miR-521, hsa-miR-526b-5p, hsa-miR-532-5p, hsa-miR-539-5p, hsa-miR-542-5p, hsa-miR-548ae-3p, hsa-miR-548ai,
hsa-miR-548aj-3p, hsa-miR-548am-5p, hsa-miR-548ap-3p, hsa-miR-548aq-5p, hsa-miR-548c-3p, hsa-miR-548d-5p, hsa-miR-548f-3p, hsa-miR-548g-3p, hsa-miR-548n, hsa-miR-548q, hsa-miR-548x-3p, hsa-miR-548y, hsa-miR-550a-3-5p, hsa-miR-550a-5p, hsa-miR-550b-2-5p, hsa-miR-551b-3p, hsa-miR-551b-5p, hsa-miR-557, hsa-miR-5571-5p, hsa-miR-5572, hsa-miR-5580-3p, hsa-miR-5581-5p, hsa-miR-5584-5p, hsa-miR-5585-3p, hsa-miR-5587-5p,
hsa-miR-563, hsa-miR-564, hsa-miR-5684, hsa-miR-5685, hsa-miR-5696, hsa-miR-570-3p, hsa-miR-5700, hsa-miR-5703, hsa-miR-5708, hsa-miR-572, hsa-miR-5739, hsa-miR-574-3p, hsa-miR-574-5p, hsa-miR-575, hsa-miR-576-5p, hsa-miR-5787, hsa-miR-583, hsa-miR-584-5p, hsa-miR-590-5p, hsa-miR-595, hsa-miR-601, hsa-miR-602, hsa-miR-605-5p, hsa-miR-6068, hsa-miR-6069,
hsa-miR-6073, hsa-miR-6074, hsa-miR-6075, hsa-miR-6076, hsa-miR-6081, hsa-miR-6083, hsa-miR-6084, hsa-miR-6085, hsa-miR-6086, hsa-miR-6088, hsa-miR-6089, hsa-miR-6090, hsa-miR-610, hsa-miR-6124, hsa-miR-6125, hsa-miR-6126, hsa-miR-6127, hsa-miR-6129, hsa-miR-613, hsa-miR-6130, hsa-miR-6131, hsa-miR-6132, hsa-miR-6133, hsa-miR-6134, hsa-miR-615-3p,
hsa-miR-616-3p, hsa-miR-6165, hsa-miR-617, hsa-miR-622, hsa-miR-623, hsa-miR-625-3p, hsa-miR-627-5p, hsa-miR-629-3p, hsa-miR-630, hsa-miR-631, hsa-miR-632, hsa-miR-634, hsa-miR-636, hsa-miR-638, hsa-miR-640, hsa-miR-642a-3p, hsa-miR-642b-3p, hsa-miR-648, hsa-miR-650, hsa-miR-6500-3p, hsa-miR-6500-5p, hsa-miR-6507-3p, hsa-miR-6507-5p, hsa-miR-6508-5p, hsa-miR-6509-5p,
hsa-miR-6510-5p, hsa-miR-6511a-3p, hsa-miR-6511a-5p, hsa-miR-6511b-3p, hsa-miR-6511b-5p, hsa-miR-6512-5p, hsa-miR-6515-3p, hsa-miR-6515-5p, hsa-miR-652-3p, hsa-miR-652-5p, hsa-miR-654-3p, hsa-miR-658, hsa-miR-659-3p, hsa-miR-660-5p, hsa-miR-662, hsa-miR-663a, hsa-miR-663b, hsa-miR-664a-3p, hsa-miR-664a-5p, hsa-miR-664b-3p, hsa-miR-664b-5p, hsa-miR-665, hsa-miR-670-5p, hsa-miR-671-5p, hsa-miR-6716-3p,
hsa-miR-6716-5p, hsa-miR-6717-5p, hsa-miR-6722-3p, hsa-miR-6722-5p, hsa-miR-6724-5p, hsa-miR-7-5p, hsa-miR-708-5p, hsa-miR-711, hsa-miR-718, hsa-miR-758-5p, hsa-miR-760, hsa-miR-762, hsa-miR-764, hsa-miR-765, hsa-miR-766-3p, hsa-miR-766-5p, hsa-miR-769-3p, hsa-miR-769-5p, hsa-miR-770-5p, hsa-miR-874-3p, hsa-miR-877-5p, hsa-miR-885-5p, hsa-miR-887-3p, hsa-miR-892b, hsa-miR-892c-3p,
hsa-miR-9-3p, hsa-miR-9-5p, hsa-miR-92a-3p, hsa-miR-92b-3p, hsa-miR-93-5p, hsa-miR-933, hsa-miR-934, hsa-miR-936, hsa-miR-937-3p, hsa-miR-937-5p, hsa-miR-939-3p, hsa-miR-939-5p, hsa-miR-940, hsa-miR-96-5p, hsa-miR-98-3p, hsa-miR-98-5p, hsa-miR-99a-5p, hsa-miR-99b-3p, hsa-miR-99b-5p
